Organism: Homo sapiens
Source: KEA3, PhosphoNetworks.rawKSI library
Content: substrates found on protein microarrays (PhosphoNetworks)

Substrates (68):
LARP1, NSRP1, MAGEB6, TIPIN, KCNIP4, SOX10, PHACTR3, YY1, CDK2AP1, PDCD2, ZHX1, BRD3, SND1, ATF7, TERF1, TP53, TREX1, SCAND2P, MTA1, NCBP2, CTTN, TRIR, LARP7, MXD1, CNOT10,
MED7, SLC4A1AP, POLR1D, OTUD7B, ZNF396, SNUPN, DDX42, KCNIP2, HSF2BP, ZCCHC8, DPPA2, ZNF655, SNF8, OLIG3, MLX, ID2, PQBP1, RAD23B, PARP3, LZTFL1, CHIC2, EIF4B, GPBP1L1, DHX29, CSRP3,
ETS1, RUNX1T1, BAD, KHDRBS2, RXRA, RRP9, DCP1A, ANKRD1, NFYB, RBM17, CEP43, CAMKK1, GTF2B, MAGEA12, C1orf94, LRRFIP1, FAM193B, ZSCAN18

Kinase: GRK2 (G protein-coupled receptor kinase 2)
